GO term: histone H4K8 acetyltransferase activity
Species: Danio rerio
Database: Gene Ontology annotations
Description: Catalysis of the reaction: acetyl-CoA + histone H4 L-lysine (position 8) = CoA + histone H4 N6-acetyl-L-lysine (position 8).
Identifier: GO:0043996
Synonyms: histone acetylase activity (H4-K8 specific); histone acetyltransferase activity (H4-K8 specific); histone lysine N-acetyltransferase activity (H4-K8 specific)
Parent terms: is a histone H4 acetyltransferase activity
Aspect: molecular function
Evidence codes: ISS sequence or structural similarity

Genes annotated directly (1):
- meaf6 (MYST/Esa1-associated factor 6): contributes to, ISS
